JNK cascade (GO:0007254)
Rattus norvegicus, miEAA, GO Annotations indirect mature

microRNAs (9):
rno-miR-139-5p, rno-miR-146a-5p, rno-miR-181c-5p, rno-miR-199a-5p, rno-miR-203a-3p, rno-miR-27a-3p, rno-miR-350, rno-miR-351-3p, rno-miR-9a-5p
